GO term: response to cesium ion
Species: Arabidopsis thaliana
Database: Gene Ontology annotations
Description: Any process that results in a change in state or activity of a cell or an organism (in terms of movement, secretion, enzyme production, gene expression, etc.) as a result of a cesium stimulus.
Identifier: GO:0010164
Synonyms: response to cesium
Parent terms: is a response to metal ion
Aspect: biological process
Evidence codes: IGI genetic interaction

Genes annotated directly (2):
- ABCG37 (pleiotropic drug resistance 9): acts upstream of or within negative effect, IGI with ABCG33 PMID:33588076
- ABCG33 (pleiotropic drug resistance 5): acts upstream of or within negative effect, IGI with ABCG37 PMID:33588076
